positive regulation of protein dephosphorylation (GO:0035307)
Mus musculus, miEAA, GO Annotations indirect mature

microRNAs (81):
mmu-let-7b-5p, mmu-miR-1187, mmu-miR-1194, mmu-miR-1195, mmu-miR-1198-5p, mmu-miR-122-5p, mmu-miR-124-3p, mmu-miR-129-5p, mmu-miR-130b-3p, mmu-miR-149-5p, mmu-miR-155-5p, mmu-miR-15a-5p, mmu-miR-17-5p, mmu-miR-181a-5p, mmu-miR-181b-5p, mmu-miR-185-5p, mmu-miR-1894-3p, mmu-miR-1943-5p, mmu-miR-1966-5p, mmu-miR-1a-3p, mmu-miR-216a-5p, mmu-miR-297b-3p, mmu-miR-298-5p, mmu-miR-29b-2-5p, mmu-miR-3074-1-3p,
mmu-miR-3077-3p, mmu-miR-3084-3p, mmu-miR-3087-3p, mmu-miR-3089-5p, mmu-miR-30e-5p, mmu-miR-329-3p, mmu-miR-340-5p, mmu-miR-344d-3p, mmu-miR-344e-3p, mmu-miR-3470a, mmu-miR-3471, mmu-miR-3473a, mmu-miR-3475-3p, mmu-miR-34a-5p, mmu-miR-34b-5p, mmu-miR-34c-5p, mmu-miR-362-3p, mmu-miR-362-5p, mmu-miR-410-3p, mmu-miR-421-5p, mmu-miR-425-5p, mmu-miR-449a-5p, mmu-miR-449b, mmu-miR-449c-5p, mmu-miR-466a-3p,
mmu-miR-466a-5p, mmu-miR-466d-3p, mmu-miR-466d-5p, mmu-miR-466e-3p, mmu-miR-466e-5p, mmu-miR-466i-3p, mmu-miR-466i-5p, mmu-miR-466k, mmu-miR-466l-5p, mmu-miR-466p-5p, mmu-miR-467f, mmu-miR-467g, mmu-miR-501-5p, mmu-miR-5101, mmu-miR-5107-5p, mmu-miR-511-3p, mmu-miR-5114, mmu-miR-5119, mmu-miR-5133, mmu-miR-5135, mmu-miR-541-5p, mmu-miR-665-3p, mmu-miR-669f-3p, mmu-miR-684, mmu-miR-706,
mmu-miR-709, mmu-miR-741-3p, mmu-miR-758-3p, mmu-miR-804, mmu-miR-882, mmu-miR-9-5p
